Transcription factor: SMAD9 (SMAD family member 9)
Species: Homo sapiens
Database: ChEA3 tissue library, cervix
Content: genes co-expressed with the factor in samples of this tissue

Co-expressed genes (300):
TMX3, MOB1B, ZNF287, LHFPL6, STAM2, NUDT11, SIRPA, TWSG1, CCDC184, ZNF25, EOGT, UFM1, ZNF606, STX7, RNF11, MICU3, SNCA, XRN2, SERINC1, SGCB, CMTM6, C19orf18, MAGED1, TMX4, EHD3,
PCDHGA9, GPR137B, S1PR1, SMIM3, GJA1, CMTM3, PNMA6A, SCPEP1, MAGED4B, FAM90A11, PDPN, MAGED4, SERP2, FNDC4, PRDM8, WASF3, RHOJ, GPX8, OSBPL8, DYNC1I2, VCAN, TMEM50A, CYYR1, PKIA, ARHGAP20,
ARMCX3, MAP10, EXOC1, HFM1, GNA13, ZSCAN23, LRRC66, SC5D, ZNF711, ARMCX1, UCHL1, MDFIC, GSTA4, DZIP1, SYT11, SLC2A10, ADD3, PCDHGB5, ANTXR2, CELF2, MAGEH1, SRPX, SMARCA1, ZNF853, SEPTIN2,
ZFHX4, PURG, ID4, RET, LAMP2, RAB9B, TMOD2, MTMR6, SEPTIN11, LPAR1, MIMS2, EVC2, ITM2B, DKK3, LCA5, JAM3, RP11-404K5.2, PCDHGA7, RP11-974F13.1, TMSB15A, RNF144A, OAT, ITGA4, CCNG2, TRAM1L1,
TCF7L1, TPST1, ZNF502, SLC40A1, TCEAL2, PLPP4, RASL11B, ZNF491, SOX4, RAB23, MAP6, RIN2, MMP16, MAPK10, LAYN, ARB2A, ZNF879, ZC2HC1A, BMPR2, ANPEP, RASSF3, PCDHA3, NPTX2, EEA1, TWIST1,
MARCKS, AP1S2, PCDHGA4, L3MBTL3, LL0XNC01-240C2.1, APBB1, PCDHGB4, C14orf132, GPRASP3, GAS2, CLIC4, OLFML2B, RNF146, SMIM43, H2BW2, ARL6IP5, RSL24D1P11, RADX, PCDHGA11, LRRN4CL, PRDM2, LACC1, EMILIN2, CNTNAP3P1, AKT3,
GNAQ, MMP14, PCDHB3, C1orf21, WT1, TMEM150C, TSPYL5, GPR161, NIPAL2, PRKAR2B, ZNF730, IRS1, RORB, DNAJB14, RAP1B, TMEFF1, FAM171A1, SMPDL3A, VPS4B, PCDHA7, PTGER2, GALNT4, CAPN6, IL13RA2, PCDHGA2,
ZC4H2, IFNAR1, SOX5, SEPTIN7, HS3ST3A1, SFRP1, ADH5, ZNF436, RCBTB1, GSC, ZNF214, CHMP2B, LPCAT2, NAP1L2, CAMK2D, TMEM184C, RP3-403A15.5, SCARB2, SLC26A10P, GPRASP2, TMEM200B, RAB2A, MAP1A, AFF2, GPC6,
SNX9, CRYM, RUFY3, CGGBP1, STON1, ZNF260, GSPT2, FEZ1, ATP5PBP5, SOBP, PCDHB5, FAM162B, CCDC8, DNAJA1, LRCH2, HOXD13, SEMA3C, UBL3, CCDC71L, ALDH1A1, NRP1, PCDHGB7, CNRIP1, GPRASP1, PRRX1,
TSHZ3, FBXL5, PCDHGB3, ANGPTL2, SMIM14, CYBRD1, RGL1, HECA, TPT1, CLDN11, CYP39A1, NID1, MSANTD3-TMEFF1, CCIN, CROT, ID2, EIF4EBP2, GNG8, JCAD, NFASC, RFX8, ZMYND12, FAM131B, BEX4, METTL24,
CDH13, MLPH, S1PR3, PRKAR1A, RP11-798K23.5, ZFP28, SALL1, SNAP91, FGF7, CXCL12, CNTN4, STX12, MAF, RAB18, TXNL1, CH17-472G23.1, FOXO1, PDGFRA, MAP9, SLC2A12, DCN, C12orf75, SYT1, ABCA6, BNC2,
WNT2, CRNKL1, PCDH20, SLC7A8, IFT74, RP11-382A20.3, ZMYND11, SCOC, SERPINF1, CTSO, PCDHA6, COL24A1, PCDHA2, SYPL1, PLXDC2, VAT1L, FGF20, SNX18, ZNF709, SLIT2, CDH20, CNN3, MTCL3, GOLGA6L5P, PCDHGA3
